microRNA set: GLI2
Species: Homo sapiens
Database: miEAA, NPInter mature

microRNAs (18):
- hsa-miR-221-3p
- hsa-miR-30b-3p
- hsa-miR-1264
- hsa-miR-200a-3p
- hsa-miR-202-3p
- hsa-miR-3202
- hsa-miR-31-5p
- hsa-miR-30a-3p
- hsa-miR-3192-5p
- hsa-miR-545-3p
- hsa-miR-3120-3p
- hsa-miR-30d-3p
- hsa-miR-30e-3p
- hsa-miR-30c-1-3p
- hsa-miR-548o-3p
- hsa-miR-516b-3p
- hsa-miR-141-3p
- hsa-miR-222-3p
